mmu-miR-151-3p
Mus musculus, DIANA-TarBase v9

Targets supported by HITS-CLIP (532):
1110002E22Rik, Abca2, Abcb7, Abhd12, Abhd13, Acads, Acat1, Actn1, Actr3, Adgrg1, Adh1, Adk, Adprm, Agfg2, Ago2, Ago3, Agtr1a, Ahnak, Akap6, Aldh1a1, Aldh1l1, Aldob, Alg9, Alpk3, Ambra1,
Ankrd11, Ap1b1, Apoh, Arap1, Arel1, Arfgef1, Arfgef2, Arhgap29, Arhgdib, Arhgef12, Arid1a, Arid1b, Armc8, Art3, Ascc3, Asf1b, Atf4, Atf7ip, Atl2, Atp11c, Atp1b1, Atp5f1b, Atp8b4, B3galt1, Baat,
Bag3, Bclaf1, Bend5, Birc6, Bola3, Btf3, C4b, Canx, Casc3, Cat, Cbl, Cbs, Ccar1, Ccnt2, Cd68, Cdc14b, Cecr2, Celf2, Cep170, Ces3a, Chdh, Clasp1, Clic5, Clpx, Clu,
Cnn2, Cnot11, Comt, Copa, Copb2, Cops2, Cops3, Cpeb4, Cpne3, Cps1, Crat, Crebrf, Cst3, Ctdnep1, Ctdspl2, Cul1, Cyb5r3, Cyc1, Cyp27a1, Daglb, Dap3, Ddx1, Ddx6, Decr1, Dennd1b,
Depdc5, Depdc7, Depp1, Dera, Desi2, Dgkh, Dip2b, Dlc1, Dnaaf5, Dnaaf9, Dnajb12, Dnajc13, Dnajc5, Dock8, Dst, Dusp6, Echdc1, Ecpas, Edem3, Eea1, Eed, Eftud2, Eif1b, Eif2b5, Eif4a1,
Eif4a2, Eif4e3, Eif4g1, Eif4g2, Elavl1, Elmod2, Epc1, Eps15, Erbb3, Ergic2, Etf1, Faf2, Fam168b, Fam219b, Fam222b, Fech, Fgl1, Fkbp4, Flna, Flnb, Fmnl1, Fmnl2, Fndc1, Fndc3a, Fos,
Foxk1, Foxn3, Foxo1, Frmd4a, Frmd4b, Furin, G3bp2, Gabarap, Gak, Gga3, Gigyf2, Gk, Gmfb, Golph3, Got2, Gpnmb, Gps2, Gpsm2, Gpt2, Gtf2a1, Hadhb, Hat1, Hcfc1, Hectd1, Hectd4,
Hint2, Hipk1, Hipk3, Hk2, Hmga2, Hmgcs2, Hmox1, Hnrnpa3, Hspa4, Huwe1, Idh1, Ier2, Ifngr2, Igf1, Ilf2, Insig1, Insr, Ints2, Ints7, Ipo5, Irak2, Itga3, Itgb1, Itsn1, Iws1,
Jak1, Jmjd1c, Jup, Kansl3, Kars1, Kat6a, Kcna3, Kif5b, Kitl, Klf7, Klhl22, Klkb1, Kmt2e, Kmt5b, Knop1, Larp4b, Lcorl, Lhfpl6, Limk2, Lipa, Lnx2, Lpcat3, Lpin1, Ltap1, Luzp1,
Lyn, Macf1, Maged1, Map1a, Map2k1, Mapk6, Mapk7, Mapk8, Mat2a, Mb21d2, Mbd2, Mbtps2, Mdn1, Med13, Mef2d, Mex3c, Mfap3, Mga, Mideas, Minpp1, Mpdu1, Mrm3, Mrps31, Ms4a6c, Msl3,
Mtch2, Mttp, Mtus1, Mup17, Myadm, Myh7, Mynn, Myo10, Myo1e, Naa25, Ncoa3, Ncoa6, Ncor1, Ncstn, Nfat5, Nipbl, Nnmt, Notch2, Npepps, Nsd1, Nsd2, Nucks1, Nufip2, Nup205, Ogdh,
Onecut2, Opa1, Ormdl1, Pam, Pbk, Pcf11, Pdcd6ip, Pdha1, Pdp2, Pds5a, Perp, Pex5, Pggt1b, Phf3, Phka2, Pign, Pik3c2a, Pitpnm2, Pitrm1, Pkm, Plaa, Plagl2, Plec, Plekhm3, Pltp,
Pmp22, Pnisr, Pnrc1, Pou2f1, Ppfibp1, Ppil4, Ppip5k2, Ppp1r13b, Ppp2r2d, Ppp2r3c, Ppp3ca, Pptc7, Prdx4, Prkcd, Prkci, Prrc2a, Psmb4, Psmd1, Psme4, Ptbp3, Pten, Ptpn3, Ptprf, Pxdn, R3hdm2,
Rab10, Rab20, Rabac1, Rai14, Ranbp9, Raph1, Rara, Rars2, Rasa3, Rbbp4, Rbm18, Rbm5, Rbms1, Rbms2, Rcan1, Rcc2, Rere, Rffl, Rhoq, Rint1, Rnf103, Rnf115, Rnf13, Rnf144b, Rnf150,
Rnf167, Rnf4, Rnpep, Rps11, Rpusd2, Rrbp1, Rreb1, Rsbn1, Rsbn1l, Rtn3, Rtp4, Rufy1, Rxrb, Rybp, Samd8, Samtor, Sar1a, Scaf4, Scap, Sec16a, Sec22b, Seh1l, Sem1, Sema4g, Serinc1,
Serpinc1, Serpinf2, Setd2, Sft2d1rt, Sfxn1, Sh3bgrl2, Sh3gl1, Siah2, Sidt2, Sik1, Sipa1l2, Skil, Slc12a6, Slc30a1, Slc35g1, Slc38a2, Slc38a3, Slc38a4, Slc44a1, Slc66a2, Slc6a6, Slfn5, Slk, Smad3, Smarcad1,
Smarcc2, Smg1, Smg7, Smim13, Smpd2, Smtn, Smu1, Sntb2, Son, Spast, Spopl, Spp1, Sppl3, Sptan1, Srsf1, St6gal1, St6galnac2, Stard9, Stil, Strn3, Stx5a, Suco, Sugp2, Syne1, Tab2,
Taf4, Taok1, Tapbp, Tasp1, Tat, Tcaim, Tdp2, Tex2, Tfdp1, Tfpi, Tfpi2, Tgfbr1, Tgoln1, Thoc1, Tiam1, Tkt, Tln2, Tm6sf2, Tm9sf1, Tm9sf2, Tmed5, Tmem106b, Tmem143, Tmem183a, Tmem205,
Tmem209, Tmem248, Tmem50b, Tmem59, Tmod1, Tmsb4x, Tnfrsf21, Tnrc6b, Tns2, Topbp1, Tor1aip1, Tpm1, Tpp1, Tpr, Trak2, Trappc9, Trim25, Trim28, Trim37, Trpm7, Tsc22d3, Tspyl1, Tst, Ttn, Tubgcp4,
Txnip, Ube2d3, Ube2z, Ube3a, Ubqln1, Ubr4, Ubr5, Ubtd1, Ugdh, Ugp2, Usp25, Usp34, Usp42, Usp8, Utp20, Vapa, Vapb, Vat1, Vcp, Vgll4, Vmp1, Vps16, Vps9d1, Wac, Wapl,
Wars1, Washc2, Wbp4, Wdfy3, Wdr37, Wdr81, Wee1, Wipf3, Wwtr1, Xpot, Xxylt1, Yme1l1, Ythdf2, Ythdf3, Ywhaz, Zbed6, Zbtb20, Zeb2, Zfhx4, Zfp207, Zfp292, Zfp367, Zfp512, Zfp644, Zfp691,
Zfp706, Zfp871, Zfx, Zfyve26, Zhx3, Zkscan3, Zmiz2

Targets supported by HITS-CLIP, qCLASH (4):
- Purb (purine rich element binding protein B)
- Hspa9 (heat shock protein family A (Hsp70) member 9)
- Msn (moesin)
- Lars1 (leucyl-tRNA synthetase 1)

Targets supported by qCLASH (44):
Sh3bp5, Rrp8, Brwd1, Rapgef6, Trmt5, Nip7, Kpnb1, Dvl3, Ccdc174, Ahcyl1, Pisd, Parm1, Ptprc, Cops6, Eif4a3, Rev3l, Sdha, Ttll5, Lamp2, Hmgb2, Ppp1r15b, Pan2, Cltc, Pole, Zbtb37,
Cd79a, Dph2, mt-Nd4, Smarcc1, Dhx8, Rbfa, Lrrc58, Impdh2, Sprtn, Trim45, Mcl1, Pfn2, Xpnpep3, Akap10, Strn, Avl9, Cct8, Hnrnpul1, 2510009E07Rik
